Organism: Homo sapiens
Source: Human Phenotype Ontology gene annotations

Genes with this phenotype in their diseases (18):
- SDHB (succinate dehydrogenase complex iron sulfur subunit B): Gastrointestinal stromal tumor (ORPHA:44890, very frequent)
- EWSR1 (EWS RNA binding protein 1): Desmoplastic small round cell tumor (ORPHA:83469, very frequent)
- IDH1 (isocitrate dehydrogenase (NADP(+)) 1): Ollier disease (ORPHA:296, occasional); Maffucci syndrome (ORPHA:163634, occasional)
- CDKN2A (cyclin dependent kinase inhibitor 2A): melanoma-pancreatic cancer syndrome (OMIM:606719)
- SDHC (succinate dehydrogenase complex subunit C): Gastrointestinal stromal tumor (ORPHA:44890, very frequent)
- SDHA (succinate dehydrogenase complex flavoprotein subunit A): Gastrointestinal stromal tumor (ORPHA:44890, very frequent)
- BMPR1B (bone morphogenetic protein receptor type 1B): Acromesomelic dysplasia, Grebe type (ORPHA:2098, very frequent)
- WT1 (WT1 transcription factor): Desmoplastic small round cell tumor (ORPHA:83469, very frequent)
- GDF5 (growth differentiation factor 5): Acromesomelic dysplasia, Grebe type (ORPHA:2098, very frequent)
- KIT (KIT proto-oncogene, receptor tyrosine kinase): Gastrointestinal stromal tumor (ORPHA:44890, very frequent)
- PTH1R (parathyroid hormone 1 receptor): Ollier disease (ORPHA:296, occasional)
- CHEK2 (checkpoint kinase 2): Li-Fraumeni syndrome 2 (OMIM:609265)
- IDH2 (isocitrate dehydrogenase (NADP(+)) 2): Ollier disease (ORPHA:296, occasional); Maffucci syndrome (ORPHA:163634, occasional)
- PDGFRA (platelet derived growth factor receptor alpha): Gastrointestinal stromal tumor (ORPHA:44890, very frequent)
- WRN (WRN RecQ like helicase): Werner syndrome (ORPHA:902, occasional)
- GNAS (GNAS complex locus): Progressive osseous heteroplasia (ORPHA:2762, occasional)
- PDGFRB (platelet derived growth factor receptor beta): Infantile myofibromatosis (ORPHA:2591, very frequent)
- NOTCH3 (notch receptor 3): Infantile myofibromatosis (ORPHA:2591, very frequent)

Further genes annotated to more specific terms (145):
- ABCA5 (ATP binding cassette subfamily A member 5)
- ADA2 (adenosine deaminase 2)
- AKT1 (AKT serine/threonine kinase 1)
- ALK (ALK receptor tyrosine kinase)
- ANAPC1 (anaphase promoting complex subunit 1)
- ANTXR2 (ANTXR cell adhesion molecule 2)
- APC (APC regulator of Wnt signaling pathway)
- ASPSCR1 (ASPSCR1 tether for SLC2A4, UBX domain containing)
- ATP6V1B2 (ATPase H+ transporting V1 subunit B2)
- AURKA (aurora kinase A)
- AXIN2 (axin 2)
- BAP1 (BRCA1 associated deubiquitinase 1)
- BAX (BCL2 associated X, apoptosis regulator)
- BRAF (B-Raf proto-oncogene, serine/threonine kinase)
- BRD4 (bromodomain containing 4)
- BUB1 (BUB1 mitotic checkpoint serine/threonine kinase)
- BUB1B (BUB1 mitotic checkpoint serine/threonine kinase B)
- BUB3 (BUB3 mitotic checkpoint protein)
- CASP10 (caspase 10)
- CCND1 (cyclin D1)
- CDC73 (cell division cycle 73)
- CDKN1B (cyclin dependent kinase inhibitor 1B)
- CDKN2B (cyclin dependent kinase inhibitor 2B)
- CEP57 (centrosomal protein 57)
- COL1A1 (collagen type I alpha 1 chain)
- COL4A5 (collagen type IV alpha 5 chain)
- COL4A6 (collagen type IV alpha 6 chain)
- CST3 (cystatin C)
- CTNNB1 (catenin beta 1)
- DCC (DCC netrin 1 receptor)
- DHCR24 (24-dehydrocholesterol reductase)
- DICER1 (dicer 1, ribonuclease III)
- DLC1 (DLC1 Rho GTPase activating protein)
- ELMO2 (engulfment and cell motility 2)
- EP300 (EP300 lysine acetyltransferase)
- EPCAM (epithelial cell adhesion molecule)
- EPHB4 (EPH receptor B4)
- EXT1 (exostosin glycosyltransferase 1)
- EXT2 (exostosin glycosyltransferase 2)
- FAM20A (FAM20A golgi associated secretory pathway pseudokinase)
- FAM20C (FAM20C golgi associated secretory pathway kinase)
- FAS (Fas cell surface death receptor)
- FASLG (Fas ligand)
- FGFR3 (fibroblast growth factor receptor 3)
- FH (fumarate hydratase)
- FLCN (folliculin)
- FLNA (filamin A)
- FLT4 (fms related receptor tyrosine kinase 4)
- FOXC2 (forkhead box C2)
- FOXO1 (forkhead box O1)
- GATA1 (GATA binding protein 1)
- HEATR3 (HEAT repeat containing 3)
- HRAS (HRas proto-oncogene, GTPase)
- IFNG (interferon gamma)
- IL6ST (interleukin 6 cytokine family signal transducer)
- KCNH1 (potassium voltage-gated channel subfamily H member 1)
- KCNN3 (potassium calcium-activated channel subfamily N member 3)
- KEAP1 (kelch like ECH associated protein 1)
- KRAS (KRas proto-oncogene, GTPase)
- KRT17 (keratin 17)
- LMNA (lamin A/C)
- LRP1 (LDL receptor related protein 1)
- MAD1L1 (mitotic arrest deficient 1 like 1)
- MAP2K1 (mitogen-activated protein kinase kinase 1)
- MCC (MCC regulator of Wnt signaling pathway)
- MDM2 (MDM2 proto-oncogene)
- MEN1 (menin 1)
- MLH1 (mutL homolog 1)
- MLH3 (mutL homolog 3)
- MSH2 (mutS homolog 2)
- MSH6 (mutS homolog 6)
- MTAP (methylthioadenosine phosphorylase)
- NBN (nibrin)
- NF1 (neurofibromin 1)
- NF2 (NF2, moesin-ezrin-radixin like (MERLIN) tumor suppressor)
- NR4A3 (nuclear receptor subfamily 4 group A member 3)
- NRAS (NRAS proto-oncogene, GTPase)
- NUTM1 (NUT midline carcinoma family member 1)
- PAX3 (paired box 3)
- PAX7 (paired box 7)
- PDE11A (phosphodiesterase 11A)
- PDGFB (platelet derived growth factor subunit B)
- PDGFRL (platelet derived growth factor receptor like)
- PIK3CA (phosphatidylinositol-4,5-bisphosphate 3-kinase catalytic subunit alpha)
- PLA2G2A (phospholipase A2 group IIA)
- PLCD1 (phospholipase C delta 1)
- PMS1 (PMS1 homolog 1, mismatch repair system component)
- PMS2 (PMS1 homolog 2, mismatch repair system component)
- PRDM10 (PR/SET domain 10)
- PRKAR1A (protein kinase cAMP-dependent type I regulatory subunit alpha)
- PRLR (prolactin receptor)
- PTCH1 (patched 1)
- PTCH2 (patched 2)
- PTEN (phosphatase and tensin homolog)
- PTPN11 (protein tyrosine phosphatase non-receptor type 11)
- PTPN12 (protein tyrosine phosphatase non-receptor type 12)
- PTPRJ (protein tyrosine phosphatase receptor type J)
- RAD54B (RAD54 homolog B)
- RB1 (RB transcriptional corepressor 1)
- RECQL4 (RecQ like helicase 4)
- REST (RE1 silencing transcription factor)
- RPL11 (ribosomal protein L11)
- RPL15 (ribosomal protein L15)
- RPL18 (ribosomal protein L18)
- RPL26 (ribosomal protein L26)
- RPL27 (ribosomal protein L27)
- RPL31 (ribosomal protein L31)
- RPL35 (ribosomal protein L35)
- RPL35A (ribosomal protein L35a)
- RPL5 (ribosomal protein L5)
- RPL8 (ribosomal protein L8)
- RPL9 (ribosomal protein L9)
- RPS10 (ribosomal protein S10)
- RPS15A (ribosomal protein S15a)
- RPS17 (ribosomal protein S17)
- RPS19 (ribosomal protein S19)
- RPS20 (ribosomal protein S20)
- RPS24 (ribosomal protein S24)
- RPS26 (ribosomal protein S26)
- RPS27 (ribosomal protein S27)
- RPS28 (ribosomal protein S28)
- RPS29 (ribosomal protein S29)
- RPS7 (ribosomal protein S7)
- RSPRY1 (ring finger and SPRY domain containing 1)
- SLC67A1 (solute carrier family 67 member 1)
- SMARCB1 (SWI/SNF related BAF chromatin remodeling complex subunit B1)
- SMARCE1 (SWI/SNF related BAF chromatin remodeling complex subunit E1)
- SMO (smoothened, frizzled class receptor)
- SOS1 (SOS Ras/Rac guanine nucleotide exchange factor 1)
- SPRED1 (sprouty related EVH1 domain containing 1)
- SPTBN1 (spectrin beta, non-erythrocytic 1)
- SQSTM1 (sequestosome 1)
- SRC (SRC proto-oncogene, non-receptor tyrosine kinase)
- SSX1 (SSX family member 1)
- SUFU (SUFU negative regulator of hedgehog signaling)
- TERT (telomerase reverse transcriptase)
- TGFBR2 (transforming growth factor beta receptor 2)
- TLR2 (toll like receptor 2)
- TP53 (tumor protein p53)
- TRAF7 (TNF receptor associated factor 7)
- TRIP13 (thyroid hormone receptor interactor 13)
- TSC1 (TSC complex subunit 1)
- TSC2 (TSC complex subunit 2)
- TSR2 (TSR2 ribosome maturation factor)
- ZNF862 (zinc finger protein 862)

Phenotype: Sarcoma
A connective tissue neoplasm formed by proliferation of mesodermal cells. Bone and soft tissue sarcomas are the main types of sarcoma. Sarcoma is usually highly malignant.
Identifier: HP:0100242
Synonyms: Cancer of connective tissue; Malignant connective tissue tumor; Malignant connective tissue tumour
Parent terms: is a Neoplasm by histology
Child terms with annotated genes: Osteosarcoma (38); Chondrosarcoma (6); Ewing sarcoma (4); Soft tissue sarcoma (116)
